# Prominent nasal bridge

Organism: Homo sapiens
Source: DisGeNET, all sources
Class: Finding

Score 0.1 to 0.3 (180):
ACTG2, ARL3, ARVCF, ATIC, BBS1, BBS2, BBS4, BCR, BRCA1, CENPF, CLIC2, COMT, CRKL, DHPS, DYRK1A, ECE1, EDN3, EDNRB, ERCC1, ERCC6, EXT2, FBN1, GPC4, FGFR3, FGFR2,
AFF2, GATA4, GP1BB, HIVEP2, HSPG2, IGBP1, SMAD4, MEIS2, MGAT2, MITF, NBN, NHS, NONO, NPHP1, PAX3, PCNT, PDE6D, PDGFRB, PMM2, PRKD1, MAPK1, RELN, RAC1, RB1, RREB1,
SIM1, SMS, SOX10, STIM1, TAF6, TBX1, TCF4, HIRA, TWIST1, UFD1, XRCC4, KAT6A, HMGA2, MKKS, KDM5C, SMC1A, TRRAP, OFD1, CASK, CDK13, TP63, HERC1, SMC3, SNAP29, RECQL4,
PIGL, SEC24C, CEP104, KIAA0586, KIAA0753, MED12, SF3B4, STAG1, PIBF1, SEC23A, EBP, KDM5B, SDCCAG8, TXNL4A, TLK2, IFT27, TRIM32, CEP152, ZNF423, NFASC, MAPK8IP3, KATNIP, SATB2, RPGRIP1L, SPECC1L,
KAT6B, LEMD3, ORC6, RAB3GAP2, POLR1A, RTTN, SIN3A, SH2B1, TCTN3, KIFBP, IFT172, B9D1, BBS9, PGAP2, ANKRD11, NSDHL, WDPCP, ZDHHC9, RLIM, TMEM216, PHF21A, TMEM138, OTUD6B, SOX18, LZTFL1,
AHI1, NDE1, BCOR, MKS1, PHIP, IFT57, BBS7, PIGV, HDAC8, INPP5E, RARS2, CC2D2A, ALX4, ZNF335, TMEM237, UPF3B, CPLANE1, COLEC11, TMEM231, TCTN1, BBS10, CSPP1, TCTN2, CEP290, ARMC9,
ASXL3, SPRTN, ARL6, PIGO, TMEM87B, PIGY, TMEM67, ATPAF2, BBIP1, PGAP3, TBCK, CEP41, TTC8, BBS5, CKAP2L, CEP120, CFAP418, VPS13B, BBS12, ARX, ARL13B, HYLS1, JMJD1C, EBF3, KANSL1,
PIGW, UNC80, FAM149B1, NEXMIF, KIF7

UMLS: C1854113
